slco1b3
Homo sapiens, Harmonizome dataset GeneRIF Biological Term Annotations

solute carrier organic anion transporter family, member 1B3. This gene encodes a liver-specific member of the organic anion transporter family. The encoded protein is a transmembrane receptor that mediates the sodium-independent uptake of endogenous and xenobiotic compounds and plays a critical role in bile acid and bilirubin transport. Mutations in this gene are a cause of Rotor type hyperbilirubinemia. [provided by RefSeq, Feb 2012] (NCBI Entrez Gene Database, 28234)

Set type: biological term
Association: gene-biological term associations from literature-supported statements describing functions of genes
Measurement: association by literature curation

Genes (9):
- ABCC2 (ATP binding cassette subfamily C member 2)
- COL7A1 (collagen type VII alpha 1 chain)
- CYP3A5 (cytochrome P450 family 3 subfamily A member 5)
- NR1I2 (nuclear receptor subfamily 1 group I member 2)
- SLCO1A2 (solute carrier organic anion transporter family member 1A2)
- SLCO1B1 (solute carrier organic anion transporter family member 1B1)
- SLCO1B3 (solute carrier organic anion transporter family member 1B3)
- SLCO2B1 (solute carrier organic anion transporter family member 2B1)
- UGT1A1 (UDP glucuronosyltransferase family 1 member A1)
